# Nicolaides-Baraitser syndrome

Organism: Danio rerio
Source: Alliance of Genome Resources disease annotations
Evidence codes: IEA electronic annotation

A syndrome that is characterized by severely impaired intellectual development, early-onset seizures, short stature, dysmorphic facial features, and sparse hair and that has material basis in heterozygous mutation in the SMARCA2 gene on chromosome 9p24.

Associated genes (2):
- smarca2 (SWI/SNF related BAF chromatin remodeling complex subunit ATPase 2): implicated via orthology, IEA based on SMARCA2 (Hsa), brm (Dme)
- smarca4a (SWI/SNF related BAF chromatin remodeling complex subunit ATPase 4a): implicated via orthology, IEA based on brm (Dme)

Identifier: DOID:0081441
Synonyms: intellectual disability-sparse hair-brachydactyly syndrome; NBS; NCBRS; sparse hair and mental retardation; sparse hair-impaired intellectual development syndrome
Parent terms: is a autosomal dominant disease; is a intellectual disability; is a syndrome; is a hypotrichosis; is a Congenital Foot Deformities; is a Facies
